Organism: Homo sapiens
Source: ChEA3 tissue library, skin
Content: genes co-expressed with the factor in samples of this tissue

Co-expressed genes (300):
TWIST1 MAB21L1 MYLK SNRPFP1 TBX5 KLHL26 PHYHD1 BCL2L15 RP11-58E21.1 AC110926.4 HMGB1P39 MARCKS AC016712.1 C15orf61 CYP3A43 MORF4L1 TMSB4XP4 COX7A1 ATP1A4 RPL12P38 STMP1 HOXA11 PSPN FLT3LG SHOX2
PDCD6IPP2 IAH1 AC006386.1 AC012005.1 EIF5AL1 CEACAM22P TCF23 ATP5F1EP2 DOCK8-AS1 HOXA13 RPSAP53 GSTT4 LILRA2 NR1I3 RP11-229P13.2 AAMDC CTD-2521M24.4 MEIS1 GTPBP8 RPS27L LGALS1 HNRNPA1L3 AARD RPS6P20 PSME2P2
NACA3P CRYZL1 AC074019.2 ACTG1P9 TSPYL1 CYP17A1 DFFB ABHD1 AP006285.1 AP006285.2 PDE4C LY6G5C LINC03042 RP11-566K19.12 TCF7L2 SVOP VAMP5 BRD3OS RHBG DAND5 TMEM191C SKP1 A1BG POLN ARHGDIG
DEMA1 RBM43 SLC28A2 CRX CCDC157 RP11-809N15.3 PRDX6 SLIT2 RPL21P131 CATIP SLC36A3 MKRN9P ZNF385C IAPP MDS2 DPYSL2 SCIMP AQP6 NLRP12 HECW1 TWSG1 RP11-586D19.1 TMEM14A ZIM3 RP11-169K16.8
ADRA1A NOTO TMED4 BICC1 C16orf95 CMB9-22P13.1 TMEM266 SCN3B GP2 ZNF835 IFITM2 SRARP MED31 IZUMO1 AC012454.4 MTFMT TBC1D27P VSIG1 CSTL1 PTGES3L RP11-270M14.1 PRSS40A PNLIPP1 TCEAL9 EXD1
RP11-648O15.1 CTC-543D15.1 HAMP NYAP2 WNT9B ADGRD2 WFDC8 GDF5-AS1 HSCB TVP23C RP11-722G7.1 SPACA6 PHKG1 GATA2 PDZD7 TERB1 BEX3 STMND1 TMEM130 ASB18 SLC26A8 FTLP2 MYT1L PPP1R3G SEC22B
SPIB OTUD6A ZNF599 YWHAQP5 PDGFC CTRC WNT5A SYT5 ZNF843 PRAM1 SRP14 CUTA KCTD19 RP11-365F18.3 P2RX5-TAX1BP3 MTCO1P25 RP11-665C16.9 CYP1A2 SIGLEC11 CAMK1 CERKL ABHD11 ZNF20 FTLP3 WBP2NL
IZUMO2 TBXA2R RPL29P25 AC009967.3 EEF1A1P8 GAPDHP72 MISO1 CFL2 CLEC4C KCNK3 FFAR4 MIR1915HG SAR1A ACTG1P11 ACTG1P2 KLB HYPK IFT22 ZNF169 NDUFAF3 WASHC3 DNAJB7 NDUFC2 WHAMM PLA2G2C
FRRS1L DNAJC5B RAB42 FCRL2 MEFV NACA4P RP11-49K24.6 SPACA9 CCDC198 RSPH10B2 NPFFR1 PCDH18 DMBT1L1 SELENOM CFAP97D1 HMGB1P5 DMC1 FRMPD3 MSRB3 Z97634.3 FAM114A1 ATP1B4 LGSN PCDHGA8 SLC22A11
RP11-217O12.1 ARL16 LRRC36 C2orf80 RPS3AP5 ZDHHC8BP CCDC27 NEXN GET1 TMEM230 NPHS1 RP11-480I12.9 RP11-804M7.1 ARID5B TLR10 RP11-124D2.7 HOXD11 SLC12A3 RP11-310N16.1 SNRPEP2 TCAM1P NDUFB3 COX20 CFAP74 CIMIP5
C1orf167 ACSL6 RP11-85G20.2 ZNF969P IL40 RP11-12M9.4 FKBP1C CNRIP1 AC105339.1 CHURC1-FNTB LASP1NB KIRREL3 MRPS24 KCNC2 RPL7P23 TMEM169 VENTXP4 RP11-1016B18.1 DYNC2LI1 BNIP3P28 CD300LG PGA3 CHAF1B CTC-512J14.7 RAP2B
PABIR3 RP3-393E18.1 RP11-169L17.3 CRTAM CSNK1A1 RPL3P3 ACOXL GAPDHP65 ZNF230 PRLHR COPS6 RP11-153I24.5 OLA1P2 CAPZA1 AL354828.1 KCNA7 ACTBP2 RUNX1T1 MLLT3 OTOA GUSBP5 COPS4 SERF1A CHN1 LA16C-431H6.6

Transcription factor: HOXA10 (homeobox A10)
